# nervous system process involved in regulation of systemic arterial blood pressure (GO:0001976)

Organism: Rattus norvegicus
Source: miEAA, GO Annotations indirect mature

microRNAs (1):
- rno-miR-132-3p
